NURSA Protein-Protein Interactions
Organism: Homo sapiens
Source: Harmonizome
Protein-protein interactions inferred from membership in complexes

SOGA1: MTCL1
  suppressor of glucose, autophagy associated 1.  (NCBI Entrez Gene Database, 140710)
BRE: BRCC3, BABAM1, ABRAXAS1, UIMC1, HMBOX1
  brain and reproductive organ-expressed (TNFRSF1A modulator).  (NCBI Entrez Gene Database, 9577)
KIF20A: ZC3H11A, PFKL, PTBP2
  kinesin family member 20A.  (NCBI Entrez Gene Database, 10112)
PHF12: EMSY, KDM5A, SIN3B
  PHD finger protein 12.  (NCBI Entrez Gene Database, 57649)
RCOR3: KDM1A, RCOR1, HMG20B
  REST corepressor 3.  (NCBI Entrez Gene Database, 55758)
PRMT5: WDR77
  protein arginine methyltransferase 5.  (NCBI Entrez Gene Database, 10419)
SMC2: SMC4, NCAPD2
  structural maintenance of chromosomes 2. Members of the structural maintenance of chromosomes, or SMC, family (e.g., SMC1A; MIM 300040) are critical for mitotic chromosome condensation in frogs and for DNA repair in mammals.[supplied by OMIM, Nov 2010] (NCBI Entrez Gene Database, 10592)
PHF3: NPAT, CDT1, SLX4, DDX27, MAGEH1, PPP2R3B
  PHD finger protein 3. This gene encodes a member of a PHD finger-containing gene family. This gene may function as a transcription factor and may be involved in glioblastomas development. Alternative splicing results in multiple transcript variants. [provided by RefSeq, Mar 2014] (NCBI Entrez Gene Database, 23469)
CEP44: ESCO2, BPIFB6, GHDC, G6PD, NUP50
  centrosomal protein 44kDa.  (NCBI Entrez Gene Database, 80817)
NES: TRIM39, ARMC7, THEMIS, FKBP15
  nestin. This gene encodes a member of the intermediate filament protein family and is expressed primarily in nerve cells. [provided by RefSeq, Sep 2011] (NCBI Entrez Gene Database, 10763)
OCRL: TANC2
  oculocerebrorenal syndrome of Lowe. This gene encodes a phosphatase enzyme that is involved in actin polymerization and is found in the trans-Golgi network. Mutations in this gene cause oculocerebrorenal syndrome of Lowe and also Dent disease. [provided by RefSeq, Jul 2008] (NCBI Entrez Gene Database, 4952)
JUNB: ATF7
  jun B proto-oncogene.  (NCBI Entrez Gene Database, 3726)
PEBP1: SOD1, FTH1, PGAM1, CFL1, EZR
  phosphatidylethanolamine binding protein 1.  (NCBI Entrez Gene Database, 5037)
CUTC: ARL14EP, MYO1B, SETDB1, ATF7IP
  cutC copper transporter. Members of the CUT family of copper transporters are associated with copper homeostasis and are involved in the uptake, storage, delivery, and efflux of copper (Gupta et al., 1995 [PubMed 7635807]; Li et al., 2005 [PubMed 16182249]).[supplied by OMIM, Mar 2008] (NCBI Entrez Gene Database, 51076)
HIP1R: MYH14, HUWE1, SHMT1, HIP1
  huntingtin interacting protein 1 related.  (NCBI Entrez Gene Database, 9026)
CCDC65: ABRAXAS2, COX4I1, MTMR2, TRIM39
  coiled-coil domain containing 65. This gene encodes a sperm tail protein that is highly expressed in adult testis, spermatocytes and spermatids. The protein plays a critical role in the assembly of the nexin-dynein regulatory complex. Mutations in this gene result in primary ciliary dyskinesia. [provided by RefSeq, Nov 2013] (NCBI Entrez Gene Database, 85478)
CCDC37: HSPA13, RAD51, PCBP3
  coiled-coil domain containing 37.  (NCBI Entrez Gene Database, 348807)
CDC42BPG: ARG1, PPL, TGM3, PAPOLA
  CDC42 binding protein kinase gamma (DMPK-like).  (NCBI Entrez Gene Database, 55561)
CCDC106: RAD1, PFKFB1, LGALS7B
  coiled-coil domain containing 106.  (NCBI Entrez Gene Database, 29903)
CCDC157: GNGT1, ANP32CP, DNAH5, TENT2, CCDC88C
  coiled-coil domain containing 157.  (NCBI Entrez Gene Database, 550631)
CUEDC2: CPD, HECTD3
  CUE domain containing 2.  (NCBI Entrez Gene Database, 79004)
GANAB: PDIA4
  glucosidase, alpha; neutral AB.  (NCBI Entrez Gene Database, 23193)
CCDC25: C4A, PIK3CA, NSUN4, SERPINA12, RAB3GAP1
  coiled-coil domain containing 25.  (NCBI Entrez Gene Database, 55246)
